GO term: extrathymic T cell selection
Species: Homo sapiens
Database: Gene Ontology annotations
Description: The process of T cell selection that occurs in extrathymic locations, often resulting T cells of distinct specificities from those selected in the thymus.
Identifier: GO:0045062
Synonyms: extrathymic T lymphocyte selection; extrathymic T-cell selection; extrathymic T-lymphocyte selection
Parent terms: is a T cell selection; part of extrathymic T cell differentiation
Aspect: biological process
Evidence codes: IDA direct assay; IEA electronic annotation

Genes annotated directly (2):
- BTNL8 (butyrophilin like 8): involved in, IDA (occurs in digestive tract epithelium) PMID:27641500; IEA
- BTNL3 (butyrophilin like 3): involved in, IDA PMID:27641500; IEA
